'de novo' pyrimidine nucleobase biosynthetic process
Xenopus laevis, Gene Ontology annotations

The chemical reactions and pathways resulting in the formation of pyrimidine nucleobases, 1,3-diazine, organic nitrogenous bases, beginning with the synthesis of a pyrimidine ring from simpler precursors.

Identifier: GO:0006207
Synonyms: 'de novo' pyrimidine base anabolism; 'de novo' pyrimidine base biosynthesis; 'de novo' pyrimidine base biosynthetic process; 'de novo' pyrimidine base formation; 'de novo' pyrimidine base synthesis
Parent terms: is a pyrimidine nucleobase biosynthetic process
Aspect: biological process
Evidence codes: IEA electronic annotation

Genes annotated directly: acts upstream of or within, IEA (6):
cad.L cmpk1.L cmpk1.S cps1.L dhodh.L umps.L
